Organism: Mus musculus
Source: Gene Ontology annotations
Aspect: biological process
Evidence codes: IBA biological aspect of ancestor

Genes annotated directly (1):
- Mre11a (MRE11A homolog A, double strand break repair nuclease): involved in, IBA

GO term: mitochondrial double-strand break repair via homologous recombination
The repair of a double-strand break in mitochondrial DNA in which the broken DNA molecule is repaired using homologous sequences.
Identifier: GO:0097552
Synonyms: mtDSB repair via homologous recombination
Parent terms: is a recombinational repair; is a mitochondrial double-strand break repair
